# cellular response to serotonin

Organism: Gallus gallus
Source: Gene Ontology annotations
Aspect: biological process
Evidence codes: IEA electronic annotation; ISS sequence or structural similarity

Any process that results in a change in state or activity of a cell (in terms of movement, secretion, enzyme production, gene expression, etc.) as a result of a serotonin stimulus.

Genes annotated directly (1):
- TGM2 (transglutaminase 2): involved in, IEA; ISS

Identifier: GO:1904015
Parent terms: is a cellular response to monoamine stimulus; is a cellular response to oxygen-containing compound; is a response to serotonin
